# phagocytic cup lip

Organism: Dictyostelium discoideum
Source: Gene Ontology annotations
Aspect: cellular component
Evidence codes: IDA direct assay

The tip or margin of the progressing circular lamella that engulfs a particle during phagocytosis. When the two lips of the cup fuse it is converted into a phagosome.

Genes annotated directly (9):
- abpE-1 (actin binding protein E): located in, IDA PMID:20200225
- abpE-2 (actin binding protein E): located in, IDA PMID:20200225
- arpC (actin related protein 3): is active in, IDA PMID:20200225
- DDB_G0269934 (Ras GTPase activation domain-containing protein): is active in, IDA PMID:32531280
- myoB (class I myosin): located in, IDA PMID:20200225
- myoC (class I myosin): is active in, IDA PMID:20200225
- myoK (class I myosin): located in, IDA PMID:20200225
- racG (Rho GTPase): is active in, IDA PMID:16950926
- vasP (vasodilator-stimulated phosphoprotein): located in, IDA PMID:35101769

Identifier: GO:0097203
Parent terms: is a cellular anatomical structure; part of phagocytic cup
